congenital nonspherocytic hemolytic anemia 5
Drosophila melanogaster, Alliance of Genome Resources disease annotations

A congenital nonspherocytic hemolytic anemia that has material basis in homozygous or compound heterozygous mutation in the HK1 gene, which encodes a form of hexokinase, on chromosome 10q22.

Identifier: DOID:0051006
Synonyms: CNSHA5; HEMOLYTIC ANEMIA DUE TO HEXOKINASE DEFICIENCY; Hexokinase Deficiency Hemolytic Anemia; Nonspherocytic Hemolytic Anemia, due to Hexokinase Deficiency
Parent terms: is a autosomal recessive disease; is a congenital nonspherocytic hemolytic anemia; is a inherited metabolic disorder
Evidence codes: IEA electronic annotation

Associated genes (3):
- Hex-C (Hexokinase C): implicated via orthology, IEA based on HK1 (Hsa)
- Hex-t2 (Hexokinase testis 2): implicated via orthology, IEA based on HK1 (Hsa)
- Hex-A (Hexokinase A): implicated via orthology, IEA based on HK1 (Hsa)
